Human rhinovirus A38 1B
Homo sapiens, Enrichr library Virus-Host PPI P-HIPSTer 2020

Set type: human proteins that interact, or are predicted to interact, with a virus or viral protein
Resource: http://phipster.org/

Genes (28):
YWHAG, YWHAE, GRB2, ICAM1, C4BPA, YWHAZ, YWHAB, YWHAH, ICAM5, CSNK2A1, STAT1, STAT3, SELP, ITGA4, SVEP1, APP, CD55, SRC, CD46, FN1, BAG3, YWHAQ, BRCA1, SFN, SELE,
CFHR4, CSMD3, NPM1
